Organism: Homo sapiens
Source: MSigDB 2026.2.Hs, Human Phenotype Ontology

Members (139):
RAC1, ADGRG6, PIGO, SLC26A2, KIF26A, RYR3, SLC30A9, PEX10, SPECC1L, CDC42BPB, MCTP2, TRIP11, MRAS, ITPR1, PEX1, STAG1, HSPG2, SOS1, POR, PEX19, SLC31A1, HRAS, WT1, ABCC6, SNAPIN,
RNU4ATAC, ZIC3, EMILIN1, PEX13, PGAP3, ASXL2, BRAF, TREM2, ZIC1, THSD1, PGAP2, MYT1L, PEX26, MKS1, TAPT1, RRAS2, PIGL, DPF2, MAX, PEX16, PI4KA, SCARF2, PSAT1, RIT1, TBCK,
LTBP3, PEX11B, CBL, PSEN1, LRPPRC, RASA2, FANCB, TRAF7, EBP, ZIC4, EFNB1, NRAS, CCDC22, PIGA, SPRED2, DOCK11, AMOTL1, RNU4-2, FGF13, ZBTB42, CHMP2B, ALG9, FH, UGGT1, PIGV,
ATP6V1B2, PEX14, ZRSR2, SOS2, VPS35L, FOXF1, COG8, ZBTB18, FANCF, PEX6, MED16, FBXL4, TMEM106B, CAPRIN1, RAF1, MYL9, WNT3, GRN, KRAS, PTBP1, PEX3, TBC1D32, LBR, DPYSL5, FBN1,
ADAMTSL2, ENPP1, MYH7, HOXD13, MAPT, LZTR1, LAMA5, TLK2, GNB2, PAK2, SQSTM1, PACS1, KMT2D, PEX5, NUP88, TBC1D24, PIGY, HNRNPK, CLCN3, MRPS16, TWIST2, VCP, QRICH1, HPS6, BNC2,
ZNF699, PEX2, RRAS, CACNA1C, FAT4, WASHC5, GATA6, DDX6, PIGW, SLC35A2, THOC2, PTPN11, PIGN, PEX12

Set: HP_FETAL_ULTRASOUND_SOFT_MARKER
Fetal ultrasound soft marker. An finding upon obstetric ultrasound examination performed at around 16 to 20 weeks of gestation that is abnormal but not clearly identifiable as a fetal anatomic malformation or growth restriction. Such findings are known as soft markers since they are associated with increased risk for fetal aneuploidy or other disorders. [PMID:16100637]
Exact source: HP:0011425
